# cingulum bundle, left

Organism: Homo sapiens
Source: Harmonizome dataset Allen Brain Atlas Adult Human Brain Tissue Gene Expression Profiles
Set type: tissue
Association: gene-tissue associations by differential expression of gene across tissues
Measurement: gene expression by microarray

High expression (1641):
PRKAR2A CCDC174 ITCH ZNF302 TIAL1 CCP110 EPB41L2 KIDINS220 OTULIN GUSBP1 EXD2 ZNF410 HEMK2 TPD52L2 EEIG1 POMT2 SMU1 ANAPC5 CYTH1 SPAST CDH26 RIF1 SCD5 MARS2 NRDE2
MAP7 ZNF333 KIF16B ZNF81 VTI1A VPS26C ZNF146 TCEANC2 RUBCN PHF6 STAMBP UBE2G1 SNX30 GNL3L RFC1 ERCC8 ERCC4 LTO1 PHAF1 ABL1 GART XAB2 CDK11B HOOK3 ZSCAN16
SDE2 TBC1D17 OTUD7B LINC00552 SLC9B1 DNA2 TGFA ZNF708 ZC3H13 NSL1 BFAR CHFR APP PMS2P2 PMS2P5 BRD3 SRRM2 ARHGAP21 CCDC159 RABGAP1 LOC100130691 H2AX DUSP22 FBXO38 GPATCH2L
KLHL27 CPD ABHD17B ZNF471 FRS2 ZKSCAN1 ZKSCAN3 ZKSCAN8 FNIP1 EOLA2-DT GNPAT FAM120B NUP43 DTX2P1-UPK3BP1-PMS2P11 WDFY3 ZXDC EXOSC3 SKP2 CRYBG3 SPECC1 AMER2 GABPB2 SLITRK2 RPL23AP64 ZNF532
GTF2H2B NUP88 FAN1 EPN2 NCAM1 ABCD3 METTL2A KRABD2 TUBD1 RNF141 POU5F2 FAF1 LIN54 ALG13 POLK GALNT4 WDR20 CNOT9 ZFP37 TMEM87A MAP4K5 BRAP XPO1 TAF5L MED1
SMC4 TRAF6 TMEM184B ELMOD3 PPP4R2 MAP3K7 SETD7 KRTAP4-4 GALK2 MUM1 ZNF565 SGCD SGCB NUMA1 ZNF160 LOC652276 LOC644422 MYO9B LOC199882 ZNF32 C9orf85 MPP2 DNAAF9 RPEL1 SP4
PBX2 GARIN1A RNF138 ILKAP CDC73 PSTK GNPNAT1 NCBP3 LEMD2 PMS2P1 TCP10L3 ZBTB37 MGC16025 CPSF3 ELK4 COX15 WDR55 TRPV3 NAA15 OTUD6B HAUS2 ARSB GPR27 ACIN1 SNX1
MED12 CLCC1 KMT2A ZNF713 TYW1B NOL8 YLPM1 ZNF717 ARHGAP30 DCUN1D1 MARCHF8 ATG12 ATG14 SGPP1 SCARB2 TCHP IFNAR1 IRAK4 NRTN ZEB2 FIP1L1 THAP5 THAP9 RBPJ ANKRD23
HEATR6 PNPT1 LOC100287590 ATP11A LRRC8D BNIP1 TNRC6C ZNF507 SLC6A9 NPHP3 BTAF1 ENPP4 ZNF326 SWT1 AKAP17A SNORD22 CDK5RAP2 CEP104 DIPK1A FAM218A DNMT3A FAM168A PTPRD REXO4 NRF1
VIRMA RHOBTB1 UTP20 FAR1 FAM234A LOC283683 CDK6 ZNF573 UBXN4 ZNF778 DMXL1 SLC9A9 RSRP1 NAIP PABPC4 RBM48 LOC283861 SAMD13 DDX18 RNF144A PHTF2 STYX LOC441601 MVB12B TAF13
TEP1 NKAP TYW5 L3MBTL1 CINP DENND11 USP48 USP46 ZMYM6 ZMYM5 GTF2I GRID1 SF3B1 FMO5 SCAND2P ELOVL2 RBL2 UFL1 ZNF227 OTUD4 CADM4 GPR31 PUS10 IFNA16 GM2A
NFASC YPEL2 FAM13C BTBD8 CLCN3 POLA1 SAR1B LOC100190986 LINC00320 TRAPPC10 LOC145783 NAV1 FBXO48 ZNF701 ZNF260 SGPL1 ZNF582 PPP6C CRNKL1 PHYKPL CSNK2A1 PPP1R3E CDKN1B IKZF5 ANKRD40
ZFP62 PLEKHM1 MYO10 SEPSECS RIOK3 HP1BP3 ELAPOR2 CHST3 DUS4L SNX18 STIMATE ARHGAP23 MACF1 MFSD8 ZNF485 LINC00471 COBL ATP11B YIPF4 SNAP23 ZCWPW1 SMARCC1 DHFR2 SH3YL1 TMSB4Y
TMEM165 SMURF2 MOB3B CANT1 PHC3 LOC646999 MAVS SEPTIN7P2 DIPK2B RNF213 PDE4B NOL4L PIK3C2B PIKFYVE ZNF397 ARHGEF10 DCAF17 HAGLR PPCDC KAT6A HNRNPA2B1 PDE8A ORC2 SPG11 ITGAV
RILPL1 MAP4K4 QRSL1 C5orf24 TMEM168 MYO18A RAD52 HIP1R MTUS1 SEC22A FCF1 PPP2R3A CEP97 FIRRM STXBP3 MMS22L CEP78 TSLIG2 TNKS SECISBP2L PRELID3A CEP170P1 UTY CCNT2 ZNF655
GOLGA7 INTS12 TAF8 CWF19L1 SEC24C SLC9B1P1 FICD UBE2E1 LLGL1 MTMR7 HIP1 ARHGAP11B TMTC2 TAS2R46 CDC42EP2 CCNE2 PEX5L MGC16275 CTNNA3 RCAN1 TTLL11 NPLOC4 ABHD6 PHLDB1 GORASP2
ZNF221 TRAF1 PPP2R1B ZDHHC20 NADSYN1 MEGF9 MLH3 DMRTA2 TP53TG5 TRMO FMNL2 ZNF652 MOSPD2 CD72 AGO4 UPF3A DORIP1 SMARCA5 ELOVL5 SALL1 TTLL7 DLC1 ZNF620 DCAF16 TBC1D22A-AS1
HNRNPAB PTMA SERTAD2 ZNF785 GTPBP8 ATP8A1 PTDSS2 IFNAR2 TPPP VPS13C ZNF347 SEPTIN2 ZNF710 RBM33 POC1B DEDD ZBTB44 GPALPP1 CRYZL1 IBTK POGZ IFT80 LINC00999 LZIC AFMID
ARID1A CLK1 SMIM10 PIGN RHBDD1 ATG2B LRRFIP2 FRYL USP31 VMAC PRPF18 MYO1D NUCKS1 NVL MBNL2 GTPBP4 FIRRE CARF ZNF37A PGAP2 HSD17B3 ADAM10 DST C2orf76 SPTLC1
ATG4C DFFA PES1 ELOVL6 TRAFD1 ARMC1 SLTM SFR1 ZBED3 BBIP1 PMS2P3 EDIL3 BRD9 ANKRD44 ITGAL PLXNB3 ARL8A PRO2012 LOC728100 DUSP7 STK3 PIK3IP1 CELF5 SPAG9 RFTN2
ZNF284 TRPM6 CDH20 ZNF182 STAU1 DOCK9 ICE2 MTG1 PIGA ZNF253 KMT2C SUGT1 PHF21A PIGL FOXA2 SDCCAG8 FXR1 FAM149B1 MTURN CTTNBP2 BAGE4 CYB5R5 XRRA1 RUFY2 C18orf54
LAMP2 NOTCH1 SH3GLB1 NDRG1 ANKRD17 SNX5 NEK9 KDM6A MARCHF1 RHOBTB3 OLIG1 WDFY2 MCMDC2 KCTD3 MDM4 RNF125 DPYSL5 GPBP1L1 REEP3 CTTNBP2NL PLIN3 SLC71A1 IL6ST CLDN15 INF2
LIMCH1 AFDN CDK19 SNORD81 DLG1 ST13P1 AFF4 TAOK1 NRK DYRK4 PATL1 KLF3 IRAK2 SH3PXD2A TJAP1 SLC35A5 LOC646938 THBS2 MATN1-AS1 SAFB LYAR PMS2P4 TRPV5 NOX5 SHB
DBR1 DOCK1 CCDC90B CLPX GINM1 LOC392264 PLD1 PCF11 ADGRF5P1 CREB1 TRIP12 KIAA1328 TAS2R13 KDM4A ZZZ3 GTF2IP1 TET2 ANP32D ERCC6L2 ERICH4 HMG20B CPOX TUT7 KIF1C SPRYD4
KIF13A KLF7 COPS7B PDCD10 P2RX7 GOSR1 SFSWAP GCLC SERINC5 MEGF10 SLC39A11 DOCK5 FAM120C CUTC MBP UBE2H RAB21 RO60 CDC42BPA SLC13A3 OLIG2 CSTF2T VRK2 PAQR8 API5
MTERF4 GAB1 SGK3 RTF2 AGAP1 CYP20A1 TOM1L2 CLASRP CCDC88A GLTP UVSSA DYNC1I2 TAPT1-AS1 ZNF451 C19orf47 PXK DPYD SGCE GARRE1 CEP350 CLIC4 PIP4K2A ZNF44 C21orf91 TUT4
CTNNA1 OMA1 PTAR1 KLHL4 SLF2 GAB2 AHSA2P KDM2B C12orf76 SLC22A15 NUP133 EVI2A GNRHR2 DIP2A LGR5 ZFP69 ZNF252P-AS1 SLED1 ZNF70 LDLRAP1 TCFL5 TRNT1 PRPF39 C2CD3 ABCA8
EQTN TBC1D5 ZNF35 FEZ1 ZNF383 RAB7A DNAJC6 ZNF699 FARP2 ZNF83 SLC2A3P1 TAF4 NCOR1 MAPRE2 COMMD2 NFYA ST6GALNAC3 TASOR INVS PRKCSH CLCA4 NUP93 PACC1 SUMF1 MED11
ZNF181 PPP1R8 SHC4 TBC1D22A QRICH2 POLDIP3 AOPEP RAD50 CYP2J2 ZBTB24 RDX APPBP2 ALDOB TXNDC16 FBXO45 CALCOCO1 RAB9A DHFR BORCS5 PRR5L RASGRP3 SLFN5 PDCL3P4 SRD5A3 UGT2B17
ADSS2 WRAP53 AMMECR1L CPN2 CENPQ ZNF839 SEPTIN4 ATP1A1-AS1 APOD CTPS2 FGF1 SRSF8 TECPR2 AFG2A DCLRE1C INPP5B XPO7 SPOPL CPEB2 RAD21 CAVIN4 WBP11 UGDH AMOTL2 SNX11
WNK1 LRP2 GREM1 GATM ZNF132 UBXN2A LLPH TADA2A AASS ZNF572 GUSBP11 ANLN BMP7 USP13 DENND5A ZNF621 SLC25A52 FNBP1 SUGT1P1 UBE2R2 IQGAP1 CDC14B FRMD4B DCTN4 STRADA
SYNJ2 NFE2L2 KCNQ1OT1 RHNO1 ZNF140 HAUS4 LIPT1 PRKDC ZNF561 NOL7 CHRAC1 CCNK BKGD SUGT1P3 DAAM2 CD46 MPST DNM2 ZFP14 SLC12A2 TJP1 CSRP1 SPDYE2B KCTD18 ANGEL1
TRIM59 ZNF197 CAPN13 ZC3H7B PHF5A LCOR MAPK8IP1 CCNI2 ATF7 HBP1 VSTM4 GNAI2 WDFY1 PDGFA DONSON FUT8 CPM HSPA2 LRRC37A17P UBE2J1 WIPF1 TMEFF1 RPP30 DAXX HINT3
AGMO MED28 ZNF536 SP1 RNF217 AGO2 ZNF280D BOK ENPP2 LAMP1 ERMN SPACDR UPF1 ZNF225 ZNF107 DSCAML1 FANCB FBXL3 NPCDR1 RNF13 HNRNPH3 TBC1D12 GUSBP2 SHTN1 MDN1
TINF2 ZSWIM6 DICER1 DTX4 INPP1 MAGT1 FRMD5 PRCC RPRD1B KCNMB3 GPN3 NIPA1 PIEZO2 MAU2 PADI2 MILR1 ZNF234 PCSK6 SYF2 NLGN3 NOC3L FOLH1 RBM28 SEPTIN7 CAT
MTFR1 RYBP MYH3 TMBIM1 RBM7 MED8 CHKA ZFYVE16 FYTTD1 ZNF317 TSPYL3 SIK2 EDEM1 ST18 TMEM144 NCAPD2 ZNF609 XPO4 PLXND1 BLOC1S5 GPR107 GALC ZNF704 ACSM3 TRMT2B
PLEKHG3 LOC100147773 DDX23 KRCC1 ZNF121 CEP44 MUCL1 ZNF77 HECW2 CDPF1 CD84 OOEP PIGT PPP2R5A ZNF835 LOC729915 CASTOR3P RNU12-2P BBX ZNF568 FAM171A1 SLCO3A1 MXI1 ZNF571 CCNB3
ZNF555 C6orf89 CEACAM7 BRIX1 ADPRM GOLGA3 EXOC3 CCDC117 MON2 DTD2 HOMEZ STRN SLC38A9 JRKL DHX32 VASH1 SLC48A1 TARS3 MITD1 MCM7 SELENOP FAM107B FSAF1 ANKRD13C RHOA
DDX3X FUBP3 LOC100288929 LBR RBBP9 ZNF766 UBR2 MICALL1 CHADL ZNF100 GPANK1 LOC100287049 MYO6 LACC1 ZNF594 SCHIP1 KCNH8 ZNF285 ZSCAN30 FRG1 AP4E1 GABPB1-AS1 STAG2 PPWD1 TRIP4
ZC3H11A ISY1 TAF1A SEPTIN10 ZSCAN29 WASHC2A EIF2AK3 PRRG1 OCLM RAP2A TCF12 BCAS1 RAI14 UGT8 SLC25A13 PRR14L KIF13B COPA LRIG2 TMEM68 TTYH2 KDM2A BDNF-AS PRKACB COL4A5
MTHFD2L SRCAP RICTOR MINDY1 PDPR PLCB2 DIMT1 SMARCD1 TFCP2 HPS5 ANP32AP1 NXPE3 RFFL GLDN SGK2 SLC35E3 NCKAP5 MAGOHB CCNG1 LOC644135 ACER3 NIPAL3 PREX1 ARPC5 KCTD7
RRP1B ZNF605 MYBL1 ETFRF1 ZNF3 DEPDC7 ZNF277 STK4 NUDT13 CCDC112 NCSTN CFL2 SHROOM4 TYRO3 ADGRE2 PICALM NEO1 SOX2-OT LPAR1 ZNF660 ARFGAP1 IWS1 COA5 MIS12 ATOH8
DAPK2 ERMP1 ETFBKMT CRSP8P CUEDC1 DSEL EFHD1 TFEB STX4 SLC25A51 ARHGAP1 AGAP9 KCNJ10 ZNF345 CDH19 HMGB1P1 VWA1 KNOP1 EIF3J MOG ACACA PDE1C CFAP144P1 SILC1 MTRR
APIP TGOLN2 MRI1 SLC25A21-AS1 SEMA4C GPATCH11 PHACTR3 CDKN2AIP ZNF445 SLC45A3 NR2C2 EHD4 SMA4 DAG1 DDI2 PRELID3B ITGA2 ZNF570 VPS13B IL1RAPL1 ODR4 YY1P2 GUSBP3 ETFB CYP7B1
OSTF1 COPS2 SZRD1 SPACA5 STARD9 KEAP1 LOC100131170 GMEB2 ZNF619 FBXW11 GAPVD1 PEAK1 FERMT2 APTX SEC14L5 GPM6B RIOX2 NKX2-1 POM121L9P TATDN3 MYADML2 TGDS VAMP3 TPTEP1 NEK3
PSORS1C1 LCNL1 C11orf24 HSD17B4 INSYN2B ZNF354B SPATA13 SP110 TMC7 TCEA1 MYO1E RRN3P2 FAM53B DMAC2L RAD51B BAZ2B LILRB1 SEMA7A LRRC58 DUS2 DOCK10 FLJ21408 DCUN1D3 DAZAP2 MYO1F
NOBOX OSBPL1A L3MBTL2 CARD8 TSEN15 SRRM1 ZNF826P SLC35D2 CREB5 LIPA CEPT1 LINC03122 ANKAR ANKFY1 SLC44A1 NHLRC1 BORA LPXN DPY19L4 TMTC4 SLAIN1 LARP6 TRIM45 CCAR1 ARHGEF37
THOC1 KCNJ2 ZNF577 SUPT3H ZNF415 DIP2C NUF2 DYNC1I2P1 KCNJ9 MESD R3HCC1L STX16 SORT1 PNRC2 NUP54 ANKRD36BP1 MAX ADAMTS1 CXCR1 DMTF1 ERLEC1 RNF170 IFIT2 ALCAM TWF1
MTMR2 FGFR2 DIXDC1 FAM157A DMRT2 TPP2 ARAP2 SLC8B1 RNASEH2B LANCL1 MRPS5 EZH1 SENP7 SURF4 MYLK HLCS RNF167 SLC71A3P LURAP1 CD99P1 CMC2 TRRAP NUDT6 PRKAA1 UBQLN4
CD22 CD47 RBSN AURKC LINC00977 TIA1 C10orf90 FXYD4 KICS2 SPOCK3 USF2 FERMT1 ACSBG1 DISC1 RNF130 HNRNPR PHLPP1 HSD17B7 ANP32BP1 RHBDL2 METTL18 NRAS ARSI DAZAP1 PTPRK
ASPRV1 ATP6V0A2 ERAP1 SYMPK EPHB2 GABPA CNP SIDT2 GLIPR2 CIPC WWP2 HNRNPK SGTA USH1C FPGT CNKSR3 CXADRP3 SIK3 GNAI3 RDH11 MSL1 PMP22 NUP214 ARHGAP22 TBC1D15
WASHC4 UFSP2 FAM124A LZTS2 SLC12A6 ZNF235 DBF4B MICU2 TMPO B3GAT1 SLC38A12 XPA RGP1 SLCO1A2 ADO ECHDC1 ATXN1L MDM2 CLIP2 CEP85 THAP2 VPS37C PSEN1 PEA15 CPPED1
CDK1 NUDCD2 LDB3 SYPL1 AGPAT4 DERL2 TAS2R19 SNX19 PLEKHH1 CCZ1B ERBB3 PAIP2B RWDD3 SSR3 SRP54 METTL16 HEPACAM IZUMO4 SPTSSA ZDHHC9 GJC2 STKLD1 ZNF460 ZNF7 RAB30
NDE1 SH3BP4 RAP2C PCDHGA9 OCLN AHR AIF1L CEP57L1 TMEM63A RRBP1 MEX3A SPSB1 CDKN1C NSMCE4A LOC646890 EFNA1 ARL17B KIF5B TET3 TM9SF3 NASP TDP1 GINS4 BPNT1 NSUN4
GOLPH3 SNX6 DNAJC14 NIPAL4 RFWD3 CXorf38 CTSV PICK1 PLP1 LENG8 INTS13 CLIP4 ZNF844 FOLH1B CNTN2 UBA6 TMC6 ENDOD1 TWSG1 MAN2A1 PARP1 LINC00632 DYNC1LI2 KIF6 FAXDC2
DHX33 RHOU PSME4 CERCAM SKIC3 C1GALT1 ANP32B PRP4K SNX9 TAF15 RASA3 GGTLC1 PACS2 NBR1 TARS1 TATDN1 KIAA1958 SPTLC2 HMSD DTX2 KRT17P5 KIF2A GNL2 ANP32CP RAB5B
MTF1 SP2 PIWIL4 SCD NAPEPLD MPLKIP RAP1A WASHC2C RELL1 FA2H ACSL1 KIZ EXOC6B ULK2 ZNF740 MYLIP CBLL1 PGBD2 LOC729088 DNHD1 LHPP FCHO1 SNRNP35 LIPE AGO3
FAM222A CHD1L NIPBL CSF2RA MTDH LATS1 VEZF1 C1GALT1C1 HEATR5A IKZF2 ZNF558 PPP1R15B GATB EHMT1 NHLRC3 LIX1L KRTAP5-AS1 ASPA IP6K3 ZKSCAN8P1 NSUN3 ZNF271P SMAD2 PKD2 ZNF430
TXLNA SMIM7 ZNF644 CARD14 GUCD1 MIR17HG MANEA TFB1M SLC39A9 ZNF585B LOC646050 USP16 ZC3H18 SEMA6A SAMD8 LOC100133315 WASF2 TCP11L2 CPSF6 GNE SYNE3 ANKRD13A PAPSS1 CDC14C TRIM16L
TMEM135 ADNP2 MOBP LOC441454 HHIP NKAIN2 HNRNPL USP12 CLDND1 LOC220729 CILK1 MYRF GGACT LENG1 GPIHBP1 ANKIB1 PDCD7 GLIPR1L2 TICAM2 LOC644450 TTI1 SEMA3B HEATR1 NELFA MGAT5
CD27-AS1 NFE2L3 LINC00174 SLC29A3 EIF2B3 GCA ZNF41 TJP2 ZNF675 LOC728533 HNRNPKP3 S1PR5 NSRP1 SH3GL3 SLX4IP RBP7 PLA2G4C TSLIG3B PCLAF ZNF92 DPYSL2 TMEM273 NOX4 UGGT2 EBLN2
TTLL13 TRIM26 TCL1B ENPP6 TSPAN15 BCOR OR9A2 RAB5C DHCR24 STEEP1 CNTNAP4 ZNF24 GPR62 SMG1P5 SMURF1 SLC35B3 LOC642929 CENPB HCFC2 LRRC8C SLC5A11 UPF2 ELF2 GAREM1 METAP1D
ZNF417 SLC30A4 TRIM24 DEGS1 PCBP1-AS1 ACTR5 RAB7B KIAA0586 MAP2K7 PRORP PI4K2B SPRED1 KLHDC1 TMEM167B SPATA6 NECAP2 LOC646719 CCNB2 PTP4A2 CPSF7 PEX5 FUT4 DEPDC1 ANKRD10 ZNF518A
GALNT6 AGFG1 FMO4 IL6R RAPGEF5 TRAM1L1 SNX29P2 ZNF462 AZIN2 ZNF135 OMG SSH2 KLHL31 GPC2 CTR9 MKRN3 ADAM17 GNAI1 GPSM2 TRIM56 C12orf60 PSME3IP1 WDR45B SEC22C KAT2B
UNC5C CMTM5 CYREN BACE1 NRBP2 MFAP3L ARL5B ACAD11 GTF2IRD2P1 PRDM15 EIF2D DNAJC3 ZNF514 PABIR2 GATC JAKMIP3 THAP6 MRPL49 FOXO4 PALS1 PHF8 PPP1R12B LTN1 XRCC4 ITSN2
POGLUT2 OGFOD3 PELP1 COX18 TLK2 CLTRN SLC35D1 SLC35A3 TTC7A TMEM260 HUS1 CFAP418 SLC66A3 RBM19 MGME1 CEP164
